Atrial flutter
Homo sapiens, Human Phenotype Ontology gene annotations

A type of atrial arrhythmia characterized by atrial rates of between 240 and 400 beats per minute and some degree of atrioventricular node conduction block. Typically, the ventricular rate is half the atrial rate. In the EKG; atrial flutter waves are observed as sawtooth-like atrial activity. Pathophysiologically, atrial flutter is a form of atrial reentry in which there is a premature electrical impulse creates a self-propagating circuit.

Identifier: HP:0004749
Parent terms: is a Atrial arrhythmia

Genes with this phenotype in their diseases (24):
- ACTC1 (actin alpha cardiac muscle 1): Atrial septal defect, ostium secundum type (ORPHA:99103, occasional); hypertrophic cardiomyopathy 11 (OMIM:612098, 1/14)
- KCNK3 (potassium two pore domain channel subfamily K member 3): pulmonary hypertension, primary, 4 (OMIM:615344, 1/9)
- MYH6 (myosin heavy chain 6): Atrial septal defect, ostium secundum type (ORPHA:99103, occasional)
- GATA4 (GATA binding protein 4): Atrial septal defect, ostium secundum type (ORPHA:99103, occasional)
- SCN5A (sodium voltage-gated channel alpha subunit 5): Brugada syndrome 1 (OMIM:601144, 3/49); familial atrial fibrillation 10 (OMIM:614022, 1/5); dilated cardiomyopathy 1E (OMIM:601154)
- POPDC2 (popeye domain cAMP effector 2): Cardiac Conduction Disease with or without Dilated Cardiomyopathy 2 (OMIM:621367, 2/5)
- SGO1 (shugoshin 1): chronic atrial and intestinal dysrhythmia (OMIM:616201, 5/17)
- TBX20 (T-box transcription factor 20): Atrial septal defect, ostium secundum type (ORPHA:99103, occasional)
- CAPNS1 (calpain small subunit 1): primary pulmonary hypertension 6 (OMIM:620777, 1/4)
- DMPK (DM1 protein kinase): myotonic dystrophy type 1 (OMIM:160900, 4/11)
- CITED2 (Cbp/p300 interacting transactivator with ED-rich tail 2): Atrial septal defect, ostium secundum type (ORPHA:99103, occasional); Atrial septal defect, sinus venosus type (ORPHA:99105, occasional)
- TNNI3K (TNNI3 interacting kinase): cardiac conduction disease with or without dilated cardiomyopathy 1 (OMIM:616117)
- GATA6 (GATA binding protein 6): Atrial septal defect, ostium secundum type (ORPHA:99103, occasional)
- NUP155 (nucleoporin 155): atrial fibrillation, familial, 15 (OMIM:615770, 2/5)
- PRKAG2 (protein kinase AMP-activated non-catalytic subunit gamma 2): Wolff-Parkinson-White syndrome (OMIM:194200, 2/3)
- CLIC2 (CLIC family member 2): X-linked intellectual disability-cardiomegaly-congestive heart failure syndrome (ORPHA:324410, occasional)
- TRIM63 (tripartite motif containing 63): hypertrophic cardiomyopathy 31 (OMIM:621270, 1/1)
- EMD (emerin): dilated cardiomyopathy 3C (OMIM:301163, 4/4)
- TLL1 (tolloid like 1): Atrial septal defect, ostium secundum type (ORPHA:99103, occasional); Atrial septal defect, ostium primum type (ORPHA:99106, occasional)
- NKX2-5 (NK2 homeobox 5): Atrial septal defect, ostium secundum type (ORPHA:99103, occasional)
- SCN3B (sodium voltage-gated channel beta subunit 3): Brugada syndrome 7 (OMIM:613120)
- LMNA (lamin A/C): Familial dilated cardiomyopathy with conduction defect due to LMNA mutation (ORPHA:300751, occasional); dilated cardiomyopathy 1A (OMIM:115200)
- MT-CYB (mitochondrially encoded cytochrome b): Histiocytoid cardiomyopathy (ORPHA:137675, very rare)
- CORIN (corin, serine peptidase): atrial hypertrophic cardiomyopathy 30 (OMIM:620734, 1/2)
